Gene list: METHOTRIMEPRAZINE
Species: Homo sapiens
Database: Enrichr library DGIdb Drug Targets 2024
Set type: protein targets of a drug or compound
Resource: https://dgidb.org/

Genes (11):
- ADRA1A (adrenoceptor alpha 1A)
- ADRA1B (adrenoceptor alpha 1B)
- ADRA1D (adrenoceptor alpha 1D)
- CHRM1 (cholinergic receptor muscarinic 1)
- CHRM2 (cholinergic receptor muscarinic 2)
- CHRM3 (cholinergic receptor muscarinic 3)
- CHRM4 (cholinergic receptor muscarinic 4)
- CHRM5 (cholinergic receptor muscarinic 5)
- DRD3 (dopamine receptor D3)
- HRH1 (histamine receptor H1)
- HTR2B (5-hydroxytryptamine receptor 2B)
